# neurotrophin binding

Organism: Gallus gallus
Source: Gene Ontology annotations
Aspect: molecular function
Evidence codes: IBA biological aspect of ancestor; IDA direct assay; IEA electronic annotation; ISS sequence or structural similarity

Binding to a neurotrophin, any of a family of growth factors that prevent apoptosis in neurons and promote nerve growth.

Genes annotated directly (4):
- NGFR (nerve growth factor receptor): enables, IDA PMID:11559852
- NTRK1 (neurotrophic receptor tyrosine kinase 1): enables, IBA
- NTRK2 (neurotrophic receptor tyrosine kinase 2): enables, IEA; ISS
- NTRK3 (neurotrophic receptor tyrosine kinase 3): enables, IBA

Further genes annotated to more specific terms (4):
PCSK6, FSTL4, SORT1, FURIN

Identifier: GO:0043121
Synonyms: neurotrophic factor binding
Parent terms: is a growth factor binding
Child terms with annotated genes: brain-derived neurotrophic factor binding (2); nerve growth factor binding (5)
